Organism: Homo sapiens
Source: ChEA3, ENCODE ChIP-seq library
Content: genes bound by the factor in one ENCODE ChIP-seq experiment

Putative targets (367):
ABCB10, ABT1, ACAT2, ACSL3, ACTRT3, ADHFE1, ADIPOR2, ADPRS, ADSL, AGA, AGBL5, ALG10, ALKBH3, ALOXE3, ANG, ANKRD11, ANKRD24, AP4M1, APOLD1, AQR, ARFIP2, ASB6, ATG2A, ATPSCKMT, ATXN2,
AURKAIP1, B3GNT2, BBX, BET1L, BMS1, BMS1P4, BRD9, BRWD1, BRWD3, CALM3, CARS1, CCDC107, CCDC146, CCDC71, CCT5, CDNF, CGB2, CHMP7, CIAO1, CLCN6, COPS9, CSAD, CSNK1G2, CYB5B, CYB5D2,
CYP51A1, DCDC1, DCUN1D5, DDA1, DDX55, DHCR24, DICER1, DICER1-AS1, DMTF1, DNAH6, DNAJC24, DNALI1, DPH7, DPM3, DPP9, DUS1L, DUSP19, EAF1, EDC4, EFEMP2, EIF2B1, EIF3G, EIF3K, EIF6, EMD,
EME2, EMG1, EML2, ENPP4, EPN1, EXD3, EXOC3, EXOSC1, EXOSC3, EXOSC4, FASN, FBXL6, FBXL9P, FBXO43, FBXW8, FDFT1, FDPS, FDXR, FKBP1A, FKBP1A-SDCBP2, FOXK2, GATAD1, GGCT, GIN1, GLRX5,
GMEB2, GPS1, GPS2, GSTA4, GTF2H3, H4C8, HCG11, HES7, HMGCR, HMGCS1, HMGN4, HNRNPUL1, HSPA14, HSPA6, HSPB6, IDI1, IFT20, IGHMBP2, ILF2, INSIG1, INTS1, IPO4, ISY1, ISY1-RAB43, JMJD8,
JRK, JUND, KBTBD4, KCNQ1OT1, KCTD5, KIAA0825, KIF22, KLF6, KLHDC4, KLKP1, KNL1, LASP1, LCMT2, LDLR, LHX2, LINC00324, LRP8, LRRC47, LTA4H, LUC7L2, MAF1, MAGOH, MAP3K10, MAP4K1, MAPDA,
MASTL, MBTPS2, MCM7, MED16, MED23, METTL17, METTL6, MID1IP1, MIR1227, MIR3188, MIR3928, MIR4521, MIR4530, MIR4638, MIR4646, MIR4721, MIR760, MLEC, MMAB, MORN1, MPDU1, MRM2, MRPL20, MRPL21, MRPL43,
MRPS15, MRPS31, MRPS34, MSMO1, MTERF4, MTHFR, MUL1, MVD, MVK, MYNN, NAA20, NCOA7, NDUFS3, NDUFS7, NFS1, NIPAL3, NME3, NOM1, NOSIP, NOXA1, NR1H2, NTHL1, NUBP1, NUDT1, NUDT16,
OIP5-AS1, OLMALINC, OVCA2, PANK3, PARP2, PATL1, PDCD6, PDPK1, PDSS1, PHB2, PIGG, PIN1, PLEKHG2, PLEKHJ1, PLXDC1, PNKP, POLD2, POLDIP2, POLE, POLG, POLR2C, POLR2I, POLR3E, PPP2R1A, PPP2R5E,
PPP6R3, PRDM10, PRDM10-DT, PRMT5, PRPF6, PRR11, PRRG2, PSCA, PSMA6, PSMB3, PSMD11, PSMG3, PSMG3-AS1, PXMP2, RAB11A, RAB5C, RABEP1, RABGEF1, RAC1, RALGAPB, RARS1, RBM42, RBM4B, RER1, RFNG,
RHOT2, RIC8A, RMRP, RNASE4, RNF185, RNU6ATAC, ROMO1, RPF1, RPL29, RPL8, RPPH1, RPRD1B, RPS20, RPS21, RPS29, RPS7, RRS1, RS1, RSL1D1, RTEL1, RTEL1-TNFRSF6B, SACM1L, SAMD10, SC5D, SCAND3,
SCARNA13, SCD, SF3A2, SHARPIN, SHF, SIRT6, SKA2, SLC25A3, SLC33A1, SLC35E2B, SLC35H1, SLC39A13, SLC52A2, SLF1, SLX9, SMARCC2, SMU1, SNAI3-AS1, SNAR-G2, SNHG10, SNIP1, SNORD54, SNRPE, SQLE, SREBF2,
SSR3, STARD4, STX4, TACC3, TAF1C, TBCB, TFIP11, TIA1, TIMM10B, TMEM127, TMEM129, TMEM208, TNFAIP1, TOMM22, TOP2A, TOP3B, TPRKB, TPST1, TRIM16, TRIM41, TRIM7, TRIP13, TSC2, TSSC4, TTI1,
TUFM, TYK2, UBE2G2, UBE2I, UHRF1, VMA12, VPREB3, VPS53, VTRNA1-1, VTRNA1-2, VTRNA1-3, VTRNA2-1, WAPL, WBP4, WDR24, WDR37, YIPF2, YIPF4, YKT6, YME1L1, YRDC, YTHDF1, ZBTB5, ZDHHC16, ZER1,
ZMYND8, ZNF251, ZNF276, ZNF286A, ZNF3, ZNF333, ZNF416, ZNF485, ZNF513, ZNF653, ZNF7, ZNF70, ZNF721, ZNF740, ZNF785, ZNF839, ZZEF1

Experiment (factor, cell type, genome): SREBF2 GM12878 HG19
